3-chloroallyl aldehyde dehydrogenase activity (GO:0004028)
Homo sapiens, miEAA, GO Annotations indirect mature

microRNAs (47):
hsa-miR-1255b-5p, hsa-miR-107, hsa-miR-6894-5p, hsa-miR-4725-3p, hsa-miR-204-5p, hsa-miR-15b-5p, hsa-miR-4287, hsa-miR-7-5p, hsa-miR-4301, hsa-miR-621, hsa-miR-155-5p, hsa-miR-103a-3p, hsa-miR-6749-3p, hsa-miR-4468, hsa-miR-6838-5p, hsa-miR-5002-5p, hsa-miR-4271, hsa-miR-6780b-5p, hsa-miR-193b-3p, hsa-miR-148b-3p, hsa-miR-6077, hsa-miR-4268, hsa-miR-5193, hsa-miR-6793-3p, hsa-miR-16-5p,
hsa-miR-211-5p, hsa-miR-15a-5p, hsa-miR-3679-3p, hsa-miR-3605-5p, hsa-miR-195-5p, hsa-miR-124-3p, hsa-miR-10a-5p, hsa-miR-2110, hsa-miR-497-5p, hsa-miR-424-5p, hsa-miR-6832-3p, hsa-miR-660-3p, hsa-miR-3156-3p, hsa-miR-4733-5p, hsa-miR-6840-3p, hsa-miR-615-3p, hsa-miR-195-3p, hsa-miR-145-5p, hsa-miR-1255a, hsa-miR-16-2-3p, hsa-miR-4685-3p, hsa-miR-2355-5p
